# enhanced wound healing

Organism: Mus musculus
Source: Mouse Genome Informatics, Mammalian Phenotype annotations of single-gene genotypes

increased ability to self-repair and close wounds

Genes whose perturbation gives this phenotype (27):
- Parp1 (poly (ADP-ribose) polymerase family, member 1): Parp1<tm1Zqw>/Parp1<tm1Zqw> PMID:15554929
- Smad3 (SMAD family member 3): Smad3<tm1Cxd>/Smad3<tm1Cxd> PMID:10559937
- Il1r1 (interleukin 1 receptor, type I): Il1r1<tm1Imx>/Il1r1<tm1Imx> PMID:19389930
- Flii (flightless I actin binding protein): Flii<tm1Hdc>/Flii<+> PMID:17326236
- Thbs4 (thrombospondin 4): Thbs4<tm1Olsa>/Thbs4<tm1Olsa> PMID:26139464
- Jdp2 (Jun dimerization protein 2): Jdp2<tm1Kkyo>/Jdp2<tm1Kkyo> PMID:20802531
- Gjb3 (gap junction protein, beta 3): Gjb3<tm2.1Kwi>/Gjb3<+> PMID:17446259
- Coro7 (coronin 7): Coro7<tm1a(EUCOMM)Hmgu>/Coro7<tm1a(EUCOMM)Hmgu> PMID:27143109
- Cnn2 (calponin 2): Cnn2<tm1.2Jin>/Cnn2<tm1.2Jin> PMID:18617524
- Itgb3 (integrin beta 3): Itgb3<tm1Hyn>/Itgb3<tm1Hyn> PMID:15654327
- Nos2 (nitric oxide synthase 2, inducible): Nos2<tm1Lau>/Nos2<tm1Lau> PMID:15520837
- Tnf (tumor necrosis factor): Tnf<tm2Gkl>/Tnf<+> PMID:29618659
- Dlc1 (deleted in liver cancer 1): Dlc1<Gt(XE082)Byg>/Dlc1<Gt(XE082)Byg> PMID:20199662
- Plxnd1 (plexin D1): Plxnd1<em1Zho>/Plxnd1<em1Zho> PMID:34791216
- Wfdc1 (WAP four-disulfide core domain 1): Wfdc1<tm1Bcm>/Wfdc1<tm1Bcm> PMID:25219356
- Adam29 (a disintegrin and metallopeptidase domain 29): Adam29<em1Otin>/Adam29<em1Otin> PMID:38966569
- Thbs2 (thrombospondin 2): Thbs2<tm1Bst>/Thbs2<tm1Bst> PMID:10571734
- Dact2 (dishevelled-binding antagonist of beta-catenin 2): Dact2<tm1.1Xya>/Dact2<tm1.1Xya> PMID:18716284
- Eppk1 (epiplakin 1): Eppk1<tm1Safu>/Eppk1<tm1Safu> PMID:16382146
- Serpine1 (serine (or cysteine) peptidase inhibitor, clade E, member 1): Serpine1<tm1Mlg>/Serpine1<tm1Mlg> PMID:11696429
- Sparc (secreted acidic cysteine rich glycoprotein): Sparc<tm1Hwe>/Sparc<tm1Hwe> PMID:11748289
- Prkar1a (protein kinase, cAMP dependent regulatory, type I, alpha): Prkar1a<tm1Gsm>/Prkar1a<tm1Gsm> PMID:12004056
- Adam9 (ADAM metallopeptidase domain 9): Adam9<tm1Bbl>/Adam9<tm1Bbl> PMID:20376065
- Tgfbr1 (transforming growth factor, beta receptor I): Tgfbr1<R244Q>/Tgfbr1<R244Q> PMID:21841138; Tgfbr1<R244Q>/Tgfbr1<+> PMID:21841138
- Il10 (interleukin 10): Il10<tm1Cgn>/Il10<tm1Cgn> PMID:17200193
- Vcan (versican): Vcan<em1Hwat>/Vcan<em1Hwat> PMID:31669737
- Rhbdf2 (rhomboid 5 homolog 2): Rhbdf2<cub>/Rhbdf2<cub> PMID:29116018; Rhbdf2<em2Mvw>/Rhbdf2<em2Mvw> PMID:28655741

Identifier: MP:0002724
Synonyms: improved wound healing
Parent terms: is a abnormal wound healing
